Disease: spastic paraplegia, intellectual disability, nystagmus, and obesity
Species: Homo sapiens
Database: GenCC gene-disease validity submissions
Identifier: MONDO:0015007

Genes (1):
- KIDINS220 (kinase D interacting substrate 220): definitive (autosomal dominant, ClinGen) PMID:19449316 PMID:27005418; strong (autosomal dominant, Labcorp Genetics (formerly Invitae)) PMID:27005418 PMID:29667355; supportive (autosomal dominant, Orphanet) PMID:27005418; strong (autosomal dominant, G2P) PMID:27005418; 1 more
